Suid herpesvirus 1 (strain Indiana-Funkhauser / Becker): curated Gene Ontology annotations
Source: UniProt-GOA
Evidence codes: IDA direct assay; ISS sequence or structural similarity

DNA-templated viral transcription (biological process, GO:0039695)
- IE (Major viral transcription factor ICP4 homolog): involved in, ISS

symbiont-mediated disruption of host cell PML body (biological process, GO:0075342)
- EP0 (E3 ubiquitin-protein ligase ICP0): involved in, ISS in interaction with taxon 9606

symbiont-mediated suppression of host JAK-STAT cascade via inhibition of host IRF9 activity (biological process, GO:0039560)
- EP0: involved in, IDA PMID:34379505

symbiont-mediated suppression of host NF-kappaB cascade (biological process, GO:0085034)
- EP0: involved in, IDA PMID:35632696

symbiont-mediated suppression of host type I interferon-mediated signaling pathway (biological process, GO:0039502)
- EP0: involved in, IDA PMID:34379505

host cell cytoplasm (cellular component, GO:0030430)
- EP0: located in, IDA PMID:34379505

host cell nucleus (cellular component, GO:0042025)
- EP0: located in, IDA PMID:31120855; located in, IDA PMID:34379505
